# retinitis pigmentosa 20

Organism: Danio rerio
Source: Alliance of Genome Resources disease annotations
Evidence codes: IEA electronic annotation

A retinitis pigmentosa that has material basis in mutation in the RPE65 gene on chromosome 1p31.

Associated genes (3):
- rpe65a (retinoid isomerohydrolase RPE65 a): implicated via orthology, IEA based on RPE65 (Hsa), Rpe65 (Mmu)
- rpe65b (retinoid isomerohydrolase RPE65 b): implicated via orthology, IEA based on RPE65 (Hsa), Rpe65 (Mmu)
- rpe65c (retinoid isomerohydrolase RPE65 c): implicated via orthology, IEA based on RPE65 (Hsa), Rpe65 (Mmu)

Identifier: DOID:0110353
Synonyms: RP20
Parent terms: is a autosomal recessive disease; is a retinitis pigmentosa
